Transcription factor: ZNF134 (zinc finger protein 134)
Species: Homo sapiens
Database: ChEA3 tissue library, adipose
Content: genes co-expressed with the factor in samples of this tissue

Co-expressed genes (300):
BRAP, MTPAP, MTRNR2L11, GMEB1, ZNF623, TYW5, DENND2C, CEP76, ZPR1, CCNT1, EIF4G3, ZNF544, CLCC1, ZNF549, NMNAT1, MPHOSPH9, ZNF669, ZNF605, THAP6, TGS1, MTRNR2L10, AC090094.1, RP11-325O24.5, ZNF543, MTRNR2L1,
ZNF737, MIA3, IMPG2, PTCD2, ZNF280C, ZNF41, ZNF665, ZNF713, HACD3, ZNF555, BLOC1S6, C9orf85, ZNF639, MTRNR2L6, LRRFIP1P1, ZNF677, EBLN2, ZNF585B, ZNF606, ARHGEF9, KIF3A, BTBD7, ZKSCAN3, MED9, LRRC57,
SEC24B, CUBN, SLC60A2, EYA3, AL023875.1, RP11-1035H13.3, ECD, AK9, ZNF225, CYP20A1, MTFMT, PACRGL, TTC23, C17orf75, TBC1D8B, RP11-157G21.2, PNPT1, ROBO1, XPNPEP3, IRGQ, CLASP1, ZBTB3, SRFBP1, USP33, MTRNR2L8,
NR1I3, KIAA0586, GATC, ZNF614, MTRNR2L12, CLNK, UBE4A, RSL1D1, ZNF660, ISG20L2, NBR2, TMEM45A, DNAI4, ZKSCAN5, ARSG, ZNF81, CNOT4, KIAA1328, SPRYD4, ZNF283, LIN54, FUT8, SNIP1, ZNF674, PHAX,
TPR, ZRANB3, ZNF175, ZC3H14, MCPH1, ZNF773, RRP8, MLH3, ZNF184, ZNF583, EXOSC2, BDP1, C2CD3, ZNF714, LRRC4, FBXL20, TET1, RBSN, QTRT2, LRTOMT, ZNF790, RASEF, RP11-274B21.1, ADAMTSL3, ZNF724,
DDX10, TMEM41B, CENPL, ZNF136, ZNF440, ACBD7, PTGES3L, SLC28A2, HLCS, ERC1, CA6, RFX7, MTAP, USF3, ZNF490, ZNF470, FERRY3, MAP3K13, DCDC1, ZNF774, VPS13B, GOSR1, RNMT, ZNF486, MORC4,
MIPOL1, OCLM, STPG1, ASTN2, BCAS4, KPNA5, GNE, ELMOD1, DPYSL2, TP53BP1, TRIM24, TCF20, NPM1P40, ZNF587, SLC5A2, RP11-570L14.1, AC016712.1, DNAJC10, RIMOC1, GIGYF2, TBC1D32, PSG2, PKNOX1, TAF2, HYPK,
RPAP2, SLC24A2, SPDYE21, ZNF595, FAM227A, ZNF286A, NIN, SMU1, PCDH11X, XYLB, GNG4, NSUN4, MFAP3, ZSCAN25, NHS, PRXL2C, PAK1, ZNF567, MOCS3, BCL2L15, QSER1, KLHL11, MBD5, TOGARAM1, ADGRV1,
MTCO1P25, RNF168, AF111168.1, PCDH11Y, TMEM116, COG6, ZNF620, PEX26, ADGRD2, AC005176.2, SULT2A1, ALG11, ZNF587B, DNAJC16, SLC25A53, ZIC1, SEH1L, SULT1B1, ZNF542P, IFT81, ZBTB24, CCSER2, C4orf36, NGLY1, PPIP5K2,
ZNHIT6, ATP9B, RIOK1, RP11-722G7.1, KIAA1958, ABI2, PDE12, DAND5, TDRD12, TMEM184C, TCEANC2, FTO, ANKRD36BP2, AC111200.2, SAR1B, IDO2, CCDC150, ZNF347, CFAP54, RP11-244H3.4, RPS6KB1, ALMS1, PSPN, ORC4, P2RX5-TAX1BP3,
R3HDM1, PSTK, AC110926.4, KCTD1, ANAPC1, DPY19L2P2, ICE1, NME6, RNF115, ACTR3B, SLC19A4P, DNAH14, RP11-58E21.1, GSG1, TBCCD1, SFT2D2, OR7D2, MYT1L, PCDHA9, RP11-339B9.1, ZXDB, FSIP2, ZMYM4, BLOC1S5-TXNDC5, CYSLTR1,
MCF2L2, KRABD2, FAM221B, TEX10, KAT6B, DHX35, TCF23, ZCCHC7, FRS2, PRDM2, TCTN1, ARHGAP42P4, GSK3B, NOL7, COA7, ANKRD30B, NAV3, CLIP1, AGMAT, SAP130, SLC26A8, RP11-153M7.3, MLLT10, ZNF708, ZNF556
